# Hermansky-Pudlak syndrome 8

Organism: Homo sapiens
Source: GenCC gene-disease validity submissions

Genes (1):
- BLOC1S3 (biogenesis of lysosomal organelles complex 1 subunit 3): moderate (autosomal recessive, ClinGen) PMID:15102850 PMID:15265785; strong (autosomal recessive, Labcorp Genetics (formerly Invitae)) PMID:15265785 PMID:16385460; strong (autosomal recessive, G2P) PMID:16385460 PMID:22709368; strong (autosomal recessive, PanelApp Australia) PMID:16385460 PMID:22709368

Identifier: MONDO:0013560
